PHYHIPL (Homo sapiens): relations recorded in curated interaction databases

PHYHIPL interacts with ACOT7 (BioGRID) [PMID 27499296]; C1QBP (BioGRID) [PMID 27499296]; DHRS4 (BioGRID) [PMID 27499296]; DNAAF2 (IntAct/BioGRID) [PMID 28514442, 33961781]; ECH1 (BioGRID) [PMID 27499296]; ERRFI1 (BioGRID) [PMID 20351267]; GATD3 (BioGRID) [PMID 27499296]; GPM6A (BioGRID) [PMID 33961781]; HSPB1 (IntAct/BioGRID) [PMID 25277244]; MAPT (IntAct) [PMID 35063084]; MEI4 (IntAct/BioGRID) [PMID 32296183]; OPA3 (BioGRID) [PMID 27499296]; PACSIN1 (IntAct) [PMID 31413325]; PDE9A (IntAct/BioGRID/HPRD) [PMID 16189514, 25416956, 32296183]; PHYHIP (BioGRID) [PMID 33961781]; PMPCB (BioGRID) [PMID 27499296]; RPS4Y1 (BioGRID) [PMID 33961781]; SMCHD1 (BioGRID) [PMID 33961781]; STARD7 (BioGRID) [PMID 27499296]; TMCO6 (IntAct/BioGRID) [PMID 26186194, 28514442, 33961781]; ZRANB1 (BioGRID) [PMID 35944360].